Cytochrome P450 24 (CYP24A1)
Therapeutic Target Database, clinical trial target

Gene: CYP24A1
Synonyms: Vitamin D(3) 24hydroxylase; Cytochrome P450CC24; CYP24A1; 24OHase; 1,25dihydroxyvitamin D(3) 24hydroxylase, mitochondrial
Class: Paired donor oxygen oxidoreductase
EC number: EC 1.14.15.16
Function: Has a role in maintaining calcium homeostasis. Catalyzes the NADPH-dependent 24-hydroxylation of calcidiol (25- hydroxyvitamin D(3)) and calcitriol (1-alpha,25-dihydroxyvitamin D(3)). The enzyme can perform up to 6 rounds of hydroxylation of calcitriol leading to calcitroic acid. It also shows 23- hydroxylating activity leading to 1-alpha,25-dihydroxyvitamin D(3)-26,23-lactone as end product.

Drugs by highest clinical status
Phase 2: Lunacalcipol (inhibitor)
